Gene set: GOMF_TRANSLATION_FACTOR_ACTIVITY
Species: Mus musculus
Database: MSigDB 2026.2.Mm, GO molecular function
Description: translation factor activity
Exact source: GO:0180051

Members (83):
Cpeb1 Cpeb2 Cpeb3 Cpeb4 Denr Eef1a1 Eef1a2 Eef1b2 Eef1d Eef1g Eef2 Eef2k Eefsec Eif1 Eif1a Eif1ad Eif1ad11 Eif1ad12 Eif1ad13 Eif1ad14 Eif1ad15 Eif1ad16 Eif1ad17 Eif1ad18 Eif1ad19
Eif1ad3 Eif1ad4 Eif1ad7 Eif1ax Eif1b Eif2a Eif2b1 Eif2b2 Eif2b3 Eif2b4 Eif2b5 Eif2d Eif2s1 Eif2s2 Eif2s3x Eif2s3y Eif3a Eif3b Eif3c Eif3d Eif3e Eif3f Eif3g Eif3h Eif3i
Eif3j1 Eif3j2 Eif3k Eif3l Eif3m Eif4a1 Eif4e Eif4e1b Eif4e2 Eif4e3 Eif4g1 Eif4g2 Eif4g3 Eif5 Eif5a Eif5a2 Eif5b Eif6 Etf1 Gfm1 Gspt1 Gspt2 Gtpbp1 Mcts1 Mcts2
Mrpl58 Mtif2 Mtif3 Mtrf1 Mtrf1l Mtrfr Tsfm Tufm
